Organism: Homo sapiens
Source: miEAA, miRTarBase mature

microRNAs (20):
- hsa-miR-7160-3p
- hsa-miR-129-1-3p
- hsa-miR-548as-3p
- hsa-miR-6132
- hsa-miR-329-3p
- hsa-miR-193b-3p
- hsa-miR-615-3p
- hsa-miR-6771-3p
- hsa-miR-6836-5p
- hsa-miR-603
- hsa-miR-193a-3p
- hsa-miR-383-3p
- hsa-miR-4763-3p
- hsa-miR-6856-3p
- hsa-miR-1207-5p
- hsa-miR-362-3p
- hsa-miR-92a-3p
- hsa-miR-8485
- hsa-miR-129-2-3p
- hsa-miR-3941

microRNA set: CACFD1
